Cowden syndrome 6
Rattus norvegicus, Rat Genome Database disease ontology annotations

A Cowden syndrome that has material basis in heterozygous mutation in the AKT1 gene on chromosome 14q32.3.

Identifier: DOID:0081002
Synonyms: Cowden disease 6; CWS6
Parent terms: is a autosomal dominant disease; is a Cowden syndrome
Evidence codes: ISO sequence orthology

Genes annotated directly (1):
- Akt1 (AKT serine/threonine kinase 1): ISO from OMIM; ISO from ClinVar PMID:16199547
